# 18S U11/U12 snRNP

Organism: Homo sapiens
Source: Harmonizome dataset CORUM Protein Complexes
Set type: protein complex
Association: protein-protein complex associations from curated complexes
Measurement: association by literature curation

Genes (24):
- RNPC3 (RNA binding region (RNP1, RRM) containing 3)
- DHX15 (DEAH-box helicase 15)
- ZMAT5 (zinc finger matrin-type 5)
- ZCRB1 (zinc finger CCHC-type and RNA binding motif containing 1)
- SF3B1 (splicing factor 3b subunit 1)
- SF3B5 (splicing factor 3b subunit 5)
- SNRPG (small nuclear ribonucleoprotein polypeptide G)
- SNRPF (small nuclear ribonucleoprotein polypeptide F)
- SF3B6 (splicing factor 3b subunit 6)
- PDCD7 (programmed cell death 7)
- SNRNP25 (small nuclear ribonucleoprotein U11/U12 subunit 25)
- SF3B4 (splicing factor 3b subunit 4)
- SF3B2 (splicing factor 3b subunit 2)
- SNRPE (small nuclear ribonucleoprotein polypeptide E)
- PRPF8 (pre-mRNA processing factor 8)
- SNRPB (small nuclear ribonucleoprotein polypeptides B and B1)
- ZRSR2 (zinc finger CCCH-type, RNA binding motif and serine/arginine rich 2)
- SNRNP35 (small nuclear ribonucleoprotein U11/U12 subunit 35)
- SF3B3 (splicing factor 3b subunit 3)
- SNRPD3 (small nuclear ribonucleoprotein D3 polypeptide)
- SNRPD2 (small nuclear ribonucleoprotein D2 polypeptide)
- YBX1 (Y-box binding protein 1)
- SNRNP48 (small nuclear ribonucleoprotein U11/U12 subunit 48)
- SNRPD1 (small nuclear ribonucleoprotein D1 polypeptide)

Link: http://mips.helmholtz-muenchen.de/genre/proj/corum/complexdetails.html?id=430
